TBX20 (T-box transcription factor 20)
Homo sapiens, ChEA3, GTEx co-expression library

Content: the 300 genes whose expression follows the factor's most closely across GTEx samples

Co-expressed genes (300):
PXDNL, CORIN, MYH6, TBX5, PAM, ACTC1, TNNT2, MYL4, LINC01880, MYL7, MYLK3, ITGB1BP2, MYBPC3, RYR2, NALF2, SBK2, TECRL, BMP10, NKX2-5, NEBL, CASQ2, SCN5A, LINC01954, MYOZ2, MYBPHL,
DAND5, FITM2, ANKRD1, TNNI3K, NPY6RP, HSPB3, NTMT2, PLA2G5, SLC4A3, POPDC2, NAV2-AS2, IGSF5, NMRK2, CCDC141, SLC8A1, CISTR, ADAMTS7, RABGAP1L, RD3L, HCN4, FABP3, SLC25A4, NPPA, LAPTM4B, TMEM182,
NDUFAB1, SLC41A1, PKP2, PRKAG2, ADPRHL1, HRC, ATP2A2, CRIP2, OR10P1, UQCRB, OTOGL, EIF1B, SBK3, ALPK2, WASHC2EP, CDH2, LINC02517, LINC00881, FGF12, RBPMS2, CIB2, TNNI3, HSPB7, MIR4432HG, TENM2,
LINC02502, CYCS, MTUS2, CSRP3, HHATL, LDB3, MYOM2, ADAMTSL2, FHOD3, MDH1, RBM20, SHD, DKK3, KLHL31, PLN, CACNA1C-IT2, LRRC10, MYZAP, GJA3, ATP5PF, ARMH3, RILPL1, PLCXD3, ATP5MC3, GATA4,
CKMT2, KLHL7, PDHA1, C14orf180, SYNPO2L, FBXO40, NDUFA1, IDH3A, COX7B, ATP5PD, SMPX, NDUFA8, RNF207, CSDC2, ATP5MC1, USP28, ATP5PO, PTDSS1, IDI2-AS1, MFN2, TRIM55, PCOLCE2, UQCRH, CYP2J2, ASPG,
WNK2, NES, COXFA4, TCAP, GRXCR2, NRTN, PDE1C, SDHA, NDUFB1, ATP5MG, KRABD3, CPT1B, GOT1, SSTR5-AS1, MPC1, BCO2, NDUFA6, COX7C, TMT1B, ATP5F1C, NDUFA12, SSTR5, COX6B1, SRL, DHRS7C,
DOK7, MLYCD, TIMM21, NDUFC1, B3GLCT, SGCG, EXOG, TMEM178B, ATP5F1A, NDUFB3, GATB, MPP3, NDUFA11, TSPAN18, COX7A1, NNT, LINC01128, ADRB1, NDUFB6, GPD1L, HADHB, HTRA3, KCNIP2, ASAH1, CYSLTR2,
MYH7B, UQCRC2, MSRB2, MIR208A, LINC01460, MT1HL1, PPIL1, EDA, COX5A, ATP5PB, CHCHD10, OXCT2P1, CRYAB, COX5B, ATP5F1B, ACO2, DIRAS1, DSCAS, NKX2-6, PRR32, COG5, TPM1, UQCC2, KRABD2, LMOD2,
OXCT1, MGAT5, TIMMDC1, ADGRD1, TMOD1, MB, MTIF3, NDUFS5, SMIM30, S100A1, PDLIM5, CHRM2, LINC01545, UQCR11, NDUFS6, MYOM1, B3GALNT1, FILIP1, NDUFA13, ACTN2, B3GALT2, LINC01629, DECR1, PRKACA, SLC25A11,
CHRNE, TCF24, HACD1, GXYLT2, IMMT, MAPKAPK3, UQCRC1, DCUN1D2, FH, ETFDH, LINC01844, GPR22, NDUFV1, KGD4, NDUFB4, HSPB2, DDO, XIRP1, ATP5ME, BAMBI, DGLUCY, NHLRC2, INKA2-AS1, CCDC8, ATP5MK,
LPAR3, FAM78A, CS, C1orf105, UNC45B, LINC00458, NDUFB2, NPPB, CPNE5, PPP2R3B, MYOM3, PCARE, COX6C, PPM1K, CLGN, NDUFS1, PLPP7, UQCRHL, PDE3A, NDUFB5, NUBPL, FHL2, MGST3, OGDH, GOT2,
COX8A, TNNC1, CISD1, AIFM1, STYXL2, COX4I1, TRAK1, LRRC53, MAPKAPK2, MTCP1, SLC25A3, CYC1, ATP5MF, NDUFS8, LSMEM2, ATP5MJ, PEBP4, BZW2, DLAT, PRUNE1, ZNF208, UQCRQ, CAMK2D, FBLN2, LRRFIP2
